Organism: Aspergillus nidulans FGSC A4
Source: Gene Ontology annotations
Aspect: molecular function
Evidence codes: IEA electronic annotation

Genes annotated directly (1):
- ANIA_10544 (uncharacterized protein): enables, IEA

GO term: UDP-N-acetylglucosamine 1-carboxyvinyltransferase activity
Catalysis of the reaction: phosphoenolpyruvate + UDP-N-acetyl-alpha-D-glucosamine = phosphate + UDP-N-acetyl-3-O-(1-carboxyvinyl)-D-glucosamine.
Identifier: GO:0008760
Parent terms: is a transferase activity, transferring alkyl or aryl (other than methyl) groups
